Bone dysplasia corpus callosum agenesis
Homo sapiens, Enrichr library Rare Diseases GeneRIF ARCHS4 Predictions

Set type: genes associated with a disease
Resource: https://www.ncbi.nlm.nih.gov/gene/about-generif

Genes (200):
ZNF423, TEAD2, IGF2BP1, SFPQ, SALL2, NINL, SEMA5B, ZBTB12, PRRC2B, DPYSL4, GREB1L, ECI1, DDX11, TSPAN18, CENPV, EHMT2, IGDCC3, MIDN, CACHD1, GLI2, EP300, RCOR2, SIX5, RND2, EFS,
MDFI, SMARCD1, AUTS2, RP11-44M6.3, TIMELESS, KCTD15, CTD-2218G20.1, EHMT1, CHD7, NCR2, RPL13, FBXL7, BOC, COL26A1, OBSL1, TENM4, WDR90, PGM5P2, IL17RD, FZD8, TLE4, AMH, CNTFR, ZNF618, CBX2,
ARID3A, ARVCF, OTX1, NEO1, SINHCAFP3, PHIP, RP11-325O24.5, ADAMTS7, RPL17P25, HIP1, HES4, ELFN1, RPS15A, BCL2L12, SDK2, CDON, GTF2IRD1, EMILIN3, SYNE2, PLEKHA3, AGPAT4, HNRNPA1, HNRNPA0, ZNF462, GLI3,
PATZ1, RNF168, TNRC6A, DCHS1, CTB-50L17.2, MARCKSL1, LMBR1L, NR2F1, DNASE1, CRB2, AFDN, PLCG1, FAM171A2, NKTR, MID1, LUC7L3, SOX21, CTB-50L17.10, ZNF48, POU3F3, PRTG, SMARCA4, PRR12, USP35, SP8,
MSI2, CHD4, FUS, SMARCC1, FEZF2, RACK1, NFATC4, INHBB, RP11-38O23.4, CECR2, SBK1, SIX3, LHX2, PRRG3, TRIM24, ILF3, FGFR1, HNRNPA1P54, ZNF219, RRN3P3, RPS3AP42, CCDC8, GDF7, ZNF397, RPL27AP8,
DALRD3, MYH10, KHDRBS1, ISYNA1, B4GALNT4, MDK, SRRM2, AC069154.4, YLPM1, SOX3, FZD2, AC007365.4, CSNK1E, BCL9, PCGF2, RPL7AP73, ZNF609, TONSL, RPSAP48, HCFC1, TSPAN11, IGF2BP2, MTA1, SYNGAP1, FOXG1,
DYNC2I1, SKIDA1, TCF7L1, FZD3, IGFBP2, CREBBP, FBN3, VANGL2, PTPRS, EP400, DNMT3A, TTC28, MAB21L3, KMT2A, PRDM16, SOX1, TCF3, EFNB1, NME4, SRGAP3, MEX3A, EMX2, ARID3B, COL4A6, LRRN1,
NSD2, ZNF608, ARID1A, SOX2, COL2A1, TLL2, STAG2, CYTH2, RPS15AP38, INPP5E, CDH24, PNISR, PTOV1, ZMYM3, ZFTA, CNNM2, SOX12, PLEKHG4B, POLE, NDUFV3, HES5, ANKRD11, SCUBE1, GPR82, PI4KAP2
